Organism: Homo sapiens
Source: DisGeNET, all sources
Class: Disease or Syndrome

Score 0.1 to 0.3 (7):
- BRAF (B-Raf proto-oncogene, serine/threonine kinase)
- EGFR (epidermal growth factor receptor)
- ERBB2 (erb-b2 receptor tyrosine kinase 2)
- KRAS (KRas proto-oncogene, GTPase)
- TP53 (tumor protein p53)
- VEGFA (vascular endothelial growth factor A)
- CD274 (CD274 molecule)

Score below 0.1, mostly text-mined (377):
TNF, ALK, CD38, LOC102723407, LOC102724971, AR, IL6, IGHV3-69-1, AFP, IGH, IL2, IL10, ZAP70, IGHV3OR16-7, KLK3, BCL2, CEACAM5, IFNG, MYCN, PIK3CA, TGFB1, SMUG1, GINS2, ABL1, B2M,
CALCA, CSF2, ELK3, EPHB1, ESR1, CFH, IL4, NRAS, ABCB1, CCL2, SLC6A2, SOD1, SST, TYR, AKT1, XIAP, APOE, AREG, CD74, CTNNB1, DDT, EGF, FOLH1, CFHR1, HGF,
HLA-C, HLA-DRB1, HLA-G, HSPA5, IL15, IL18, CXCL10, ITGA4, KDR, MCL1, MDM2, MTR, NOTCH1, PDGFRB, PTGS2, RET, SCT, CCL5, STAT3, TTR, PROM1, GDF15, BCL2L11, NR1H3, TBC1D9,
SF3B1, IGHV1-69, RTEL1, COPD, MIR210, MIR31, LOC110806263, ACTN4, ALB, ALCAM, ANGPT2, APCS, BIRC3, BIRC5, APP, ARR3, ARRB1, STS, ATM, AVP, TNFRSF17, BCR, BDNF, BID, BMPR2,
BRCA1, BTK, TSPO, CASR, CD1B, CD247, MS4A1, CDA, CDK4, CDK9, CDKN2A, CEBPD, CENPC, CHGA, CHI3L1, COX8A, CRH, CRP, CXADR, CYP2A6, CYP17A1, DCX, SLC26A3, ATN1, DSC3,
DVL1, DVL2, DVL3, TYMP, ELN, ENO1, ERBB3, ERCC1, F2, FBN1, FCGR3A, FCGR3B, FES, FGFR3, FHIT, VEGFD, FLT3, FLT3LG, FXN, FSHMD1A, GEM, GFAP, GGT1, GLA, GLI1,
GNA12, GP2, GPT, GRN, GSTP1, HBB, HIF1A, HLA-A, HLA-B, HLA-DQB1, HLA-E, HMGB1, HPR, HPRT1, HRAS, HSD17B2, IDH1, IFNGR1, IFNGR2, IGF1R, IL1A, IL1B, IL1R1, IL1RN, IL4R,
CXCL8, IL15RA, IRF1, ITIH4, KRT10, LAG3, STMN1, LBR, LCN2, LEP, LEPR, MC1R, DNAJB9, MEF2C, MEFV, KITLG, CXCL9, MLH1, MMP2, MMP8, MMP9, MRC1, MT-CO2, MTX1, MUC1,
MXI1, MYC, NCAM1, NFKB1, NFKBIA, NOS2, NTRK1, ROR1, OSM, PAH, SERPINE1, SERPINB2, PECAM1, PGR, SERPINA1, PIK3CB, PIK3CD, PIK3CG, PIN1, PKD1, PLP1, PMP22, PMS2, POMC, PPIA,
PRKAR1A, MAP2K7, PRL, KLK6, PSEN1, PTPRC, RAD51, RBBP8, RELB, S100B, ATXN1, CCL4, CCL18, CCL19, SDC1, SDHD, SELE, SFTPD, SMPD1, SPG7, SSTR2, SYK, TAC1, ADAM17, TBX5,
TRBV20OR9-2, TEK, TF, TG, TGFA, TGFB2, TH, TIMP2, TK1, TLR1, TPI1, TPM3, TRAF6, TRPC5, TYMS, UBE2B, VCP, TRPV1, VWF, WNT5A, ZFP36, ALMS1, OPLL, ARHGEF5, FGF23,
MIA, TNFRSF25, CACNA1H, TIMELESS, CH25H, MYOM2, FCMR, IL32, PDLIM7, MDC1, HDAC4, RAPGEF5, NR1I3, SCO2, TENM1, TRIM13, MSLN, KLF2, TUBB4A, TIMM17A, AGR2, CXCL13, PDPN, HCP5, RIPK3,
ADAMTS13, WIF1, NLRP1, DKK1, FBXW11, BACE1, SH3BP4, PRDX5, HAVCR1, EIF2AK1, IGHV3-52, HIPK2, SETD2, ING4, LINC00328, PLCE1, IL23A, SPA17, CYCS, KRT20, DLL4, FEV, ZNF654, ATF7IP, ALLC,
CHPT1, S100A14, TENM2, ANKRD36B, IGAN1, GAS5, VSIR, NOD2, DHDDS, PNPLA3, CFHR5, CCDC54, HAVCR2, IL17F, AZIN2, NLRP5, BRAFP1, ZAR1, S100A7A, NANOS2, APRG1, GADL1, SLC35B2, MIR155, MIR18A,
MIR19B1, MIR200A, MIR206, MIR21, MIR221, MIR222, MIR224, MIR34A, MIR431, MIR451A, MIR432, WIPF3, UCA1, CXADRP1, GGTLC5P, SNORD116@, MIR532, MIR592, MIR605, MIR613, MUC5B, GGTLC3, GGT2P, GGTLC4P, MIR1226,
MIR4443, MTCO2P12

Disease: Progressive cGVHD
UMLS: C3539781
